GOBP_CELLULAR_RESPONSE_TO_ELECTRICAL_STIMULUS
Homo sapiens, MSigDB 2026.2.Hs, GO biological process

cellular response to electrical stimulus

Exact source: GO:0071257

Members (9):
- ADSS2 (adenylosuccinate synthase 2)
- CALR (calreticulin)
- HPCA (hippocalcin)
- NEUROD2 (neuronal differentiation 2)
- NSMF (NMDA receptor synaptonuclear signaling and neuronal migration factor)
- PALM (paralemmin)
- PTEN (phosphatase and tensin homolog)
- REST (RE1 silencing transcription factor)
- SLC9A1 (solute carrier family 9 member A1)
